Organism: Homo sapiens
Source: Enrichr library CCLE Proteomics 2020
Set type: proteins with high abundance in a cell line or tissue by mass spectrometry
Resource: https://portals.broadinstitute.org/ccle

Genes (526):
PES1, SLC22A3, A1CF, POLE, DDX54, H3C1, MDN1, EZH1, TMEM181, HBD, ETNK1, KITLG, NEK3, ACADL, HLA-DQB2, NR2F1, FURIN, CDCA7, ARL5A, TEX15, GSTA4, GIPC2, ESRRA, FABP1, PDE8B,
FAM169A, SYCP1, PXYLP1, KIF20B, HSD17B2, FBL, ASRGL1, DALRD3, EPB41L5, PRPSAP2, PTOV1, TERF1, HEBP2, MRTO4, ASGR2, ATAD2, TNFRSF8, BCOR, MAU2, GGNBP2, TRMT13, STYXL2, JAKMIP2, CPSF1, CEP95,
RMND1, PLCB1, ZCCHC10, TMC7, RFC1, USP51, TBC1D31, EBF1, DHX40, KLHL14, PPP2R3B, PRR11, NAGS, CDC6, VTA1, TMT1A, ANAPC7, CNOT8, SEC23A, CEP43, IGF1R, TTR, MTARC1, ABCB1, URB1,
MIDN, GCHFR, PMS1, FANCD2, IMP3, IGF2BP1, MYO7A, FAM241A, CASK, SUPT6H, PCED1B, GSTA5, TMEM39B, MSH6, MOV10, ADD3, PEX3, TMEM97, KAT7, AEBP2, MFN2, DDX49, TMA16, CENPV, PUS7L,
FGFR3, ARID3A, GTPBP2, TRIM71, CTDNEP1, NSD2, SENP2, ARHGEF10L, SMC3, BCAT1, INHBE, USP3, MRPL20, SUZ12, BLM, CLSTN3, CASTOR2, GNPAT, TAF1A, AK6, ARSG, SLC25A1, PRPF6, UGT2B7, RFC3,
ZNF512, BAZ1B, CYP2S1, POGZ, ATP6V0A4, SIRT3, FGA, GSTA2, ORC5, H2BC1, NIPSNAP1, FRAS1, ASPM, ZUP1, TMCO6, ITIH2, MORC2, DDX56, VTN, AKAP7, CPT1A, ZNF70, GGCX, SPAG5, MANEA,
C4BPA, UTP20, PPIL4, BLTP3B, PROC, HS2ST1, TMEM176B, RRP36, ORC6, BLOC1S2, TXNDC16, CCNL2, BAZ1A, BRD1, IGHMBP2, GTF3C4, CNNM1, PCGF1, ACTG1, GNAI1, SLC10A7, TOP3A, TIMELESS, ZNF592, TAGLN,
FRRS1, GCFC2, ABHD13, CERS6, EPC1, SEMA3D, MBTD1, PRKAA2, FAIM, CENPN, TMEM242, RCOR2, LTV1, ZNF174, BRD9, KDM2B, ZNF445, TFIP11, TVP23C, GEMIN2, MANEAL, FUBP3, RPL7L1, LIN7A, THOC5,
MIEF2, DUSP9, F5, GTF3C1, DAPK2, TINF2, DCAKD, ZNF747, FPGS, NR2F6, ARL5B, ATAD5, ALKBH5, USP22, SERPINC1, LYSMD3, MATN3, ITPKA, CENPP, MANSC1, FOXRED2, DNHD1, ZNF629, PLK1, F2,
UGT2B11, PRC1, ULK1, MNX1, PHACTR2, STAG2, ID1, ZBED6, TRIM24, BUB1, WSB1, CDCA8, BEND3, ALPK2, SERPINA5, USP39, INCENP, CENPU, PIAS1, TIGD2, CEBPA, IQGAP2, ZNF7, TMEM41B, ANAPC11,
MIER3, ZFR, GNL3L, FLCN, MAPK1, USP34, NGDN, ENPP3, PPIL2, PLEKHJ1, TENT2, APOA2, BRPF1, SMARCA4, LBR, UGT2B17, FGB, LCOR, SNRNP200, LLGL1, ZDHHC14, MIEF1, FBLL1, DHX9, CKB,
FAM32A, KLHL15, GTF3C5, SULT1C2, FKRP, LIPC, WRAP73, RBP4, AURKB, KDM2A, ASGR1, MAGOHB, NCAPD3, ABCB11, WWOX, KLHL18, TMEM11, GPC3, RAD54L, SPOUT1, CYP20A1, GTF3C2, USH1C, MTTP, SNRNP35,
MCRS1, NR4A3, DOLPP1, RUSC2, PAH, ALDH3A2, VSNL1, HELLS, EED, GNL2, GXYLT1, SLC25A28, SMARCD1, MEN1, SKP2, SLC22A9, RNF10, PLA2G12B, PPP6R3, PPP1R3F, EP400, TCAF1, MAPK7, C9orf72, CD46,
URB2, PROX1, ZBED4, CHDH, MORF4L1, MPDU1, RASSF4, CD7, THOC2, FANCL, SMC1A, SIAH1, CLRN3, SCAF8, HNF4A, F13A1, HIRA, DCLK3, PRPF8, CLDN18, DROSHA, MAP3K4, VIRMA, CFI, WEE1,
NOP56, ALDH2, SCN3A, TPCN2, LGALS2, C2CD5, KIF22, AASDH, PIAS4, DDX17, ARFGEF3, CDCA5, DCAF17, SEMA6A, KIF24, ST3GAL6, ZMYM3, VIL1, E2F6, CDX2, PEG3, DNA2, NIPBL, SLC46A1, SMARCA5,
NLRP1, DUSP16, SHMT2, PEX13, SLC5A6, LATS1, GLDC, SI, FANCI, TICRR, TMEM38B, UBALD2, DPP4, SLC47A1, XAB2, WDR18, RBM4B, MACO1, CLU, SGIP1, GPAM, INSR, MAGEA1, ZNF292, PECAM1,
DMAP1, DDX52, YJU2B, COL6A6, MYL11, PATZ1, CISD1, ENTPD5, RFX3, TOP2A, AUH, CHSY1, DIPK2A, FOXA1, RBP2, DNMT3B, ECI1, GOLIM4, DHCR24, SMPD4, USP9Y, NOP9, MTF2, MUC2, APOB,
RXRG, LETMD1, RPS6KA3, ALG9, LCORL, SART3, KIF18B, H4C1, KLHL21, TF, NSUN5, NOL10, HSD11B2, RFC2, RTN4RL2, ZFTA, N4BP2, AURKA, CTAGE15, FIBP, SPINK1, CLGN, DUSP14, TTC28, INPP5A,
FGG, MCM10, RRM2, DIS3L, CAMSAP3, ZNF568, SLC29A2, CHEK2, KDM6A, PHLPP2, SMYD1, KATNA1, AGT, CASD1, GPX3, CTNNAL1, RXRA, PISD, RAB11FIP2, SLC16A7, SLC39A14, NOL8, CACFD1, ILF2, DGCR8,
USP11, NUP188, AFP, HAAO, NUDT16L1, CCDC106, HACD3, H1-0, ACVR1B, NDST1, TMOD2, PDE3A, CHD1, STK35, EPB41L4B, PRDM16, CABIN1, ANKRD18B, ZBTB2, MAN1A1, NOP58, CHEK1, TEAD4, SHPRH, STIL,
ARSB, SMC1B, FLRT3, ZCRB1, SACK1G, TRRAP, IGF2, ILF3, UGT2B4, LSM11, DHX34, DHX8, MPC2, CDC27, CHD2, ZNF354A, TRIM31, NXF1, ITGB3BP, DDX11, ARMCX4, ARID1B, COL2A1, CENPQ, DDX10,
DDX51

Set: JHH7 LIVER TenPx05
